Curated Gene Ontology annotations of one organism
Evidence codes: ISS sequence or structural similarity

host cell cytoplasm (cellular component, GO:0030430)
- Q02597 (Genome polyprotein): located in, ISS

host cell cytoplasmic vesicle (cellular component, GO:0044161)
- Q02597: located in, ISS

host cell nucleus (cellular component, GO:0042025)
- Q02597: located in, ISS

viral factory (cellular component, GO:0039713)
- Q02597: located in, ISS

transport of virus in host, cell to cell (biological process, GO:0046740)
- Q02597: acts upstream of or within, ISS

RNA-directed RNA polymerase activity (molecular function, GO:0003968)
- Q02597: enables, ISS

Organism: Turnip mosaic virus (strain Quebec)
